Organism: Saccharomyces cerevisiae S288C
Source: Alliance of Genome Resources disease annotations
Evidence codes: IEA electronic annotation

Associated genes (2):
- BDF2 (Bdf2p): implicated via orthology, IEA based on BRD2 (Hsa)
- BDF1 (chromatin-binding protein BDF1): implicated via orthology, IEA based on BRD2 (Hsa)

Further genes annotated to more specific terms (1):
- IME2 (protein kinase IME2)

Disease: juvenile myoclonic epilepsy
A adolescence-adult electroclinical syndrome that is characterized by brief, involuntary twitching of a muscle or a group of muscles (myoclonus) early in the morning with onset between 12 and 18 years.
Identifier: DOID:4890
Synonyms: Adolescent Myoclonic Epilepsies; Adolescent Myoclonic Epilepsy; EJM; impulsive petit mal; Impulsive Petit Mal Epilepsy; Janz Impulsive Petit Mal
Parent terms: is a adolescence-adult electroclinical syndrome; is a Myoclonic Epilepsies
Child terms with annotated genes: juvenile myoclonic epilepsy 10 (1)
